# SPso2L

Organism: Caenorhabditis elegans
Source: WormBase anatomy annotations

Socket of male copulatory spicule

Genes expressed here (1):
- dbl-1 (Protein dbl-1): WBPaper00003401

Identifier: WBbt:0004956
Parent terms: is a SPsoL
